transition metal ion binding (GO:0046914)
Caenorhabditis elegans, WormEnrichr library GO Molecular Function AutoRIF Predicted zscore

Set type: genes predicted for the term from their co-expression with genes already linked to it

Genes (200):
Y32F6A.4, hmit-1.3, K10D11.6, Y32F6B.1, F35C8.5, F44A2.3, eppl-1, prdh-1, F52G2.3, pes-7, hum-8, pmp-4, clec-160, clh-1, cest-31, haf-7, math-20, faah-3, tre-4, ctsa-2, dec-7, cyp-25A2, F09B12.3, lys-8, H10D12.2,
F17C11.12, ctsa-1.1, itx-1, acy-4, Y4C6B.3, R08F11.1, hrg-11.4, ges-1, ugt-17, R07E3.1, acd-5, Y70G10A.3, C26E1.2, acs-5, fard-1, gei-1, glt-1, klp-4, F55H12.3, nceh-1, F56D5.6, ptr-21, nas-11, C23H3.2, pept-3,
slc-17.6, lgmn-1, tre-3, M04C3.1, gtl-1, unk-1, aman-3, cpz-2, T21C9.6, acl-12, pgp-11, tyr-6, saeg-1, trak-1, del-6, H14N18.4, F21A3.11, ZK1320.3, C25F9.5, Y54F10AM.8, smp-2, pbo-4, clec-41, adah-1, snf-3,
tdo-2, cest-4, kcc-1, ttr-46, aagr-1, str-176, ndg-4, F47G3.1, swt-1, kola-5, R09H10.5, T10B5.7, dhs-2, cest-26, F49E2.2, ptr-13, nrfl-1, lfe-2, rege-1, cyp-33C9, mth-1, dhs-3, bas-1, dhs-20, dsc-4,
R09F10.1, Y7A5A.1, asp-5, cest-32, tep-1, asm-2, cnnm-2, rskn-2, hir-1, mfsd-8.2, brp-1, T28F3.8, B0303.11, kcc-2, W07G4.5, R09B5.11, T08B1.4, abt-4, fshr-1, nhx-4, ncr-1, C31H5.6, pcp-1, clec-56, C26B9.5,
C05D2.8, tps-1, PDB1.1, nhr-14, klf-1, cyp-33C7, mfsd-8.1, itr-1, gba-1, lin-18, strt-10, zipt-2.1, T19D12.6, bar-1, pgp-3, F37C4.5, ZK1055.6, ampd-1, C29F3.7, ZK1290.13, Y51A2D.13, nhr-27, bgal-2, scav-1, ugt-41,
ccg-1, xdh-1, haf-4, dct-6, F32B5.6, gcp-2.1, plc-2, Y43C5A.2, Y47G6A.5, sulp-7, fut-1, F46H5.7, gon-2, F40F8.5, dod-19, F42G2.2, enpp-1, T02C5.1, kola-2, hpo-6, tps-2, C01B10.3, F41C3.2, oat-1, nkb-3,
mans-2, C27H5.2, fat-6, C05D12.3, slc-36.2, zmp-4, ptr-24, M28.10, Y32F6A.5, flr-1, ipla-7, pgp-9, ivns-1, tyr-4, math-26, sma-10, nspg-10, T19D12.2, F56F10.1, pcp-3, sesn-1, catp-7, F19C7.2, crim-1, pfas-1
